NXF2 (Homo sapiens): relations recorded in curated interaction databases

NXF2 interacts with ALG13 (BioGRID) [PMID 34133714]; APEX1 (HPRD) [PMID 11073998]; APP (BioGRID) [PMID 21832049]; ASH1L (IntAct/BioGRID) [PMID 28514442, 33961781]; ATXN2 (IntAct/BioGRID) [PMID 28514442, 33961781]; BORA (IntAct/BioGRID) [PMID 28514442, 33961781]; CEP131 (IntAct/BioGRID) [PMID 28514442, 33961781]; CFDP1 (HPRD) [PMID 11073998]; CSNK1D (IntAct/BioGRID) [PMID 28514442, 33961781]; CSNK1E (IntAct/BioGRID) [PMID 28514442, 33961781]; DUSP16 (BioGRID) [PMID 27432908]; DVL2 (IntAct/BioGRID) [PMID 28514442, 33961781]; DVL3 (IntAct/BioGRID) [PMID 28514442, 33961781]; DYRK1A (IntAct/BioGRID) [PMID 28514442, 33961781]; EGFR (BioGRID) [PMID 28065597]; FAM120B (IntAct/BioGRID) [PMID 28514442, 33961781]; FAM83H (IntAct/BioGRID) [PMID 28514442, 33961781]; FYTTD1 (IntAct/BioGRID) [PMID 28514442, 33961781]; GLE1 (IntAct/BioGRID) [PMID 28514442, 33961781]; H1-2 (IntAct/BioGRID) [PMID 28514442, 33961781]; HELZ (IntAct/BioGRID) [PMID 28514442, 33961781]; HERC5 (IntAct/BioGRID) [PMID 28514442, 33961781]; HEXB (IntAct) [PMID 32814053]; LNX1 (IntAct/BioGRID) [PMID 28514442]; LUZP4 (BioGRID) [PMID 25662211].
NXF2 interacts with MAP1A (HPRD) [PMID 16014633]; MAP1B (HPRD) [PMID 16014633]; MEIOC (IntAct/BioGRID) [PMID 28514442, 33961781]; MOV10 (IntAct/BioGRID) [PMID 28514442]; MTO1 (IntAct/BioGRID) [PMID 28514442, 33961781]; N4BP2L2 (IntAct/BioGRID) [PMID 28514442]; NEPRO (IntAct/BioGRID) [PMID 28514442, 33961781]; NUFIP1 (IntAct/BioGRID) [PMID 28514442, 33961781]; NUP153 (IntAct/BioGRID/HPRD) [PMID 11073998, 28514442, 33961781]; NUP214 (IntAct/BioGRID/HPRD) [PMID 11073998, 28514442, 33961781]; NUP42 (IntAct/BioGRID) [PMID 28514442, 33961781]; NUP62 (BioGRID/HPRD) [PMID 11073998]; NXF1 (BioGRID) [PMID 17978099]; NXT1 (IntAct/BioGRID/HPRD) [PMID 11073998, 28514442, 33961781]; NXT2 (IntAct/BioGRID/HPRD) [PMID 11073998, 28514442, 32296183, 33961781]; PER1 (IntAct/BioGRID) [PMID 28514442, 33961781]; PPHLN1 (IntAct/BioGRID) [PMID 28514442, 33961781]; RGPD5 (IntAct/BioGRID) [PMID 28514442, 33961781]; RGPD6 (IntAct/BioGRID) [PMID 28514442, 33961781]; RGPD8 (IntAct/BioGRID) [PMID 28514442, 33961781]; RICTOR (IntAct/BioGRID) [PMID 28514442]; RPL26L1 (IntAct/BioGRID) [PMID 28514442, 33961781]; SAV1 (IntAct/BioGRID) [PMID 28514442, 33961781]; SETD2 (IntAct/BioGRID) [PMID 28514442, 33961781]; SIPA1L2 (IntAct/BioGRID) [PMID 28514442, 33961781].
NXF2 interacts with SRSF8 (IntAct/BioGRID) [PMID 28514442, 33961781]; STAU2 (IntAct/BioGRID) [PMID 28514442]; STOX2 (IntAct/BioGRID) [PMID 28514442, 33961781]; SUGP2 (IntAct/BioGRID) [PMID 28514442, 33961781]; TRO (IntAct/BioGRID) [PMID 28514442, 33961781]; TTC31 (IntAct/BioGRID) [PMID 28514442, 33961781]; UPF1 (IntAct/BioGRID) [PMID 28514442]; VANGL1 (IntAct/BioGRID) [PMID 28514442, 33961781]; VANGL2 (BioGRID) [PMID 33961781]; YTHDC1 (IntAct/BioGRID) [PMID 28514442, 33961781]; YTHDC2 (IntAct/BioGRID) [PMID 28514442, 33961781]; ZC3HAV1 (IntAct/BioGRID) [PMID 28514442, 33961781]; ZC3HC1 (IntAct/BioGRID) [PMID 28514442, 33961781]; ZNF106 (IntAct/BioGRID) [PMID 28514442, 33961781]; ZNF324 (IntAct/BioGRID) [PMID 28514442, 33961781]; ZNF445 (IntAct/BioGRID) [PMID 28514442, 33961781]; ZNF865 (IntAct/BioGRID) [PMID 28514442, 33961781].
NXF2 is in a complex with NXT1 (IntAct) [PMID 11583626, 14681455, 25628361]; NXT2 (IntAct) [PMID 14681455].